# PTEN

Organism: Homo sapiens
Source: miEAA, NPInter precursor

microRNAs (2):
- hsa-mir-101-1
- hsa-mir-411
